HP_COMBINED_IMMUNODEFICIENCY
Homo sapiens, MSigDB 2026.2.Hs, Human Phenotype Ontology

Combined immunodeficiency. A group of phenotypically heterogeneous genetic disorders characterized by profound deficiencies of T- and B-cell function, which predispose the patients to both infectious and noninfectious complications. [PMID:23321211]

Exact source: HP:0005387

Members (46):
- DOCK2 (dedicator of cytokinesis 2)
- PGM3 (phosphoglucomutase 3)
- NFKB2 (nuclear factor kappa B subunit 2)
- ADA (adenosine deaminase)
- RMRP (RNA component of mitochondrial RNA processing endoribonuclease)
- TNFRSF13C (TNF receptor superfamily member 13C)
- MGAT2 (alpha-1,6-mannosyl-glycoprotein 2-beta-N-acetylglucosaminyltransferase)
- DIAPH1 (diaphanous related formin 1)
- ACP5 (acid phosphatase 5, tartrate resistant)
- CD19 (CD19 molecule)
- NUDCD3 (NudC domain containing 3)
- RAG2 (recombination activating 2)
- EPG5 (ectopic P-granules 5 autophagy tethering factor)
- LIG4 (DNA ligase 4)
- RNU6ATAC (RNA, U6atac small nuclear)
- RAG1 (recombination activating 1)
- AK2 (adenylate kinase 2)
- MS4A1 (membrane spanning 4-domains A1)
- CHD7 (chromodomain helicase DNA binding protein 7)
- BUB1B (BUB1 mitotic checkpoint serine/threonine kinase B)
- FOXN1 (forkhead box N1)
- PRKDC (protein kinase, DNA-activated, catalytic subunit)
- CD3D (CD3 delta subunit of T-cell receptor complex)
- TTC7A (tetratricopeptide repeat domain 7A)
- ICOSLG (inducible T cell costimulator ligand)
- PI4KA (phosphatidylinositol 4-kinase alpha)
- EXTL3 (exostosin like glycosyltransferase 3)
- TNFRSF13B (TNF receptor superfamily member 13B)
- IL7R (interleukin 7 receptor)
- PIK3R1 (phosphoinositide-3-kinase regulatory subunit 1)
- CR2 (complement C3d receptor 2)
- PIK3CD (phosphatidylinositol-4,5-bisphosphate 3-kinase catalytic subunit delta)
- IRF2BP2 (interferon regulatory factor 2 binding protein 2)
- KNSTRN (kinetochore localized astrin (SPAG5) binding protein)
- ICOS (inducible T cell costimulator)
- DCLRE1C (DNA cross-link repair 1C)
- IL2RG (interleukin 2 receptor subunit gamma)
- BCL11B (BCL11 transcription factor B)
- PSMB10 (proteasome 20S subunit beta 10)
- MTHFD1 (methylenetetrahydrofolate dehydrogenase, cyclohydrolase and formyltetrahydrofolate synthetase 1)
- NFKB1 (nuclear factor kappa B subunit 1)
- POLD3 (DNA polymerase delta 3, accessory subunit)
- JAK3 (Janus kinase 3)
- PNP (purine nucleoside phosphorylase)
- ITPR3 (inositol 1,4,5-trisphosphate receptor type 3)
- IKZF1 (IKAROS family zinc finger 1)
